Gene set: Chorioretinal atrophy progressive bifocal
Species: Homo sapiens
Database: Enrichr library Rare Diseases AutoRIF ARCHS4 Predictions
Set type: genes associated with a disease
Resource: https://amp.pharm.mssm.edu/geneshot/

Genes (200):
ABCA4, ABCD1, AC004980.7, ACP2, ACP4, ADAM15, AJM1, AKT1, AMDHD2, ANAPC2, AP1B1, AP5Z1, ARAP1, ARHGAP31, ARHGDIA, ARHGEF11, B3GALT4, BCL3, BCO1, C1QA, C1QC, CCDC57, CD14, CD163, CD68,
CD81, CEBPB, CEBPD, CHPF2, CIC, CIMAP1A, CIMAP1B, CLASRP, CLCN7, CORO1B, CSF1R, CSNK1D, CTSA, CTSB, CTSD, CTSZ, DBNL, DMPK, DNASE1L1, DNM2, DOT1L, DPP7, DUS1L, E4F1, EHD4,
EMILIN2, EML3, ENG, EPAS1, ERF, FBRS, FCGRT, FOSL2, FSCN2, FURIN, FZR1, GAA, GAK, GGCX, GNAI2, GNAT1, GNB3, GNS, GPX1, GRINA, GRN, GSN, HEXA, HEXB, HEXIM1,
HM13, HMOX1, IFFO1, INF2, INPPL1, JMJD8, KAZALD1, KMT2D, LAMP1, LENG8, LRCH4, LRRC24, LRRC32, LZTR1, MAN1B1, MAN2B1, MAN2C1, MAP3K11, MCAM, MCRIP2, MED15, METRNL, MFRP, MGAT1, MLLT6,
MROH1, MYO9B, NAGLU, NCOR2, NINJ1, NPC2, NRL, NTN3, NUCB1, NUMA1, OGFR, OR6L2P, PCARE, PCNX3, PDE6H, PECAM1, PFKFB3, PHRF1, PI16, PIEZO1, PLEKHM2, PLEKHO2, PLXNB2, PLXND1, PNPLA6,
PPP1R12C, PRELP, PSAP, RAB11FIP3, RAB20, RAB35, RAB3IL1, RAB5C, RAPGEF1, RBP3, RCE1, RCVRN, RECQL4, RGR, RHO, RLBP1, RNASE1, RNF224, RNF40, RNH1, ROM1, RORB, RPE65, RPTOR, RRAS,
RTEL1-TNFRSF6B, SBNO2, SDF4, SEC16A, SGSH, SIGLEC1, SIRPA, SLC12A4, SLC12A7, SLC15A3, SLC1A7, SLC22A8, SLC27A1, SLC38A10, SLC49A3, SLC4A2, SLC8B1, SPHK1, SPSB2, SPTBN5, SRCAP, STAB1, TAOK2, TBC1D9B, TEX2,
TGFB1, TIGD5, TMBIM1, TMEM127, TNFRSF1A, TOM1, TPCN1, TPP1, TRPM2, TSPAN4, TYMP, UAP1L1, UPF1, USF2, USH2A, VSIG4, VSX2, WDR81, ZNF276, ZNF446, ZNF646, ZNF79, ZNF865, ZSWIM4, ZSWIM8
